# DIP2 family (DIP2)

Organism: Homo sapiens
Source: HGNC gene groups

Members of the DIP2 family shared the structural domains of one DNA methylation 1–associated protein 1 (DMAP1) binding, along with two adenylate-forming domains (AFDs), which are involved in acetylated coenzyme A (Ac-CoA) synthesis. References: PMID:31600191, PMID:35766356.

Members (3):
- DIP2A (DIP2 acetate--CoA ligase A)
- DIP2B (DIP2 acetate--CoA ligase B (putative))
- DIP2C (DIP2 acetate--CoA ligase C (putative))

Identifier: HGNC group 3614
